dolichyldiphosphatase activity
Dictyostelium discoideum, Gene Ontology annotations

Catalysis of the reaction: a di-trans,poly-cis-dolichyl diphosphate + H2O = a di-trans,poly-cis-dolichyl phosphate + phosphate + H+.

Identifier: GO:0047874
Parent terms: is a polyprenyl diphosphate phosphatase activity
Aspect: molecular function
Evidence codes: IBA biological aspect of ancestor; IEA electronic annotation; ISS sequence or structural similarity

Genes annotated directly (1):
- dolpp1 (dolichyldiphosphatase 1): enables, IEA; ISS; IBA
